# spondyloepimetaphyseal dysplasia

Organism: Danio rerio
Source: Alliance of Genome Resources disease annotations
Evidence codes: IEA electronic annotation; TAS traceable author statement

An osteochondrodysplasia that results in abnormalities of bone growth located in vertebral column, located in epiphysis, located in metaphysis.

Associated genes (10):
- ufsp2 (ufm1-specific peptidase 2): implicated via orthology, IEA based on UFSP2 (Hsa)
- pisd (phosphatidylserine decarboxylase): implicated via orthology, IEA based on PISD (Hsa)
- sik3 (SIK family kinase 3): implicated via orthology, IEA based on SIK3 (Hsa)
- matn3a (matrilin 3a): implicated via orthology, IEA based on MATN3 (Hsa)
- ddrgk1 (DDRGK domain containing 1): implicated via orthology, IEA based on DDRGK1 (Hsa)
- rpl13 (ribosomal protein L13): implicated, TAS (upv3) PMID:32916022 | implicated via orthology, IEA based on RPL13 (Hsa)
- col2a1a (collagen, type II, alpha 1a): implicated via orthology, IEA based on Col2a1 (Mmu)
- matn3b (matrilin 3b): implicated via orthology, IEA based on MATN3 (Hsa)
- eri1 (exoribonuclease 1): implicated via orthology, IEA based on ERI1 (Hsa)
- col2a1b (collagen, type II, alpha 1b): implicated via orthology, IEA based on Col2a1 (Mmu)

Further genes annotated to more specific terms (34):
- rab13 (RAB13, member RAS oncogene family)
- ccn2b (cellular communication network factor 2b)
- dym (dymeclin)
- tonsl (tonsoku-like, DNA repair protein)
- pop1 (POP1 homolog, ribonuclease P/MRP subunit)
- rmp64 (ribonuclease MRP subunit p64)
- bgnb (biglycan b)
- mims1a (mitochondrial inner membrane structural 1a)
- rab3b (RAB3B, member RAS oncogene family)
- smarcal1 (SWI/SNF related, matrix associated, actin dependent regulator of chromatin, subfamily a-like 1)
- kif22 (kinesin family member 22)
- exoc6b (exocyst complex component 6B)
- trpv4 (transient receptor potential cation channel, subfamily V, member 4)
- ccn2a (cellular communication network factor 2a)
- rab8b (RAB8B, member RAS oncogene family)
- nansa (N-acetylneuraminic acid synthase a)
- papss2b (3'-phosphoadenosine 5'-phosphosulfate synthase 2b)
- rab3ab (RAB3A, member RAS oncogene family, b)
- rab3db (RAB3D, member RAS oncogene family, b)
- b3galt6 (beta-1,3-galactosyltransferase 6)
- mmp13a.1 (matrix metallopeptidase 13a, tandem duplicate 1)
- ddr2b (discoidin domain receptor tyrosine kinase 2b)
- nansb (N-acetylneuraminic acid synthase b)
- papss2a (3'-phosphoadenosine 5'-phosphosulfate synthase 2a)
- mmp13b (matrix metallopeptidase 13b)
- slc13a1 (solute carrier family 13 member 1)
- rab12 (RAB12, member RAS oncogene family)
- mims1b (mitochondrial inner membrane structural 1b)
- rab10 (RAB10, member RAS oncogene family)
- rab3aa (RAB3A, member RAS oncogene family, a)
- rab8a (RAB8A, member RAS oncogene family)
- ddr2a (discoidin domain receptor tyrosine kinase 2a)
- bgna (biglycan a)
- rab33ba (RAB33B, member RAS oncogene family a)

Identifier: DOID:0080027
Synonyms: SPONDYLO-EPI-(META)-PHYSEAL DYSPLASIA
Parent terms: is a spinal disease; is a osteochondrodysplasia
Child terms with annotated genes: spondyloepimetaphyseal dysplasia, Pakistani type (2); spondyloepimetaphyseal dysplasia, Li-Shao-Li type (2); Schimke immuno-osseous dysplasia (1); hyposulfatemia with skeletal dysplasia (1); spondyloepimetaphyseal dysplasia with tracheal stenosis and ectodermal dysplasia (2); spondyloepimetaphyseal dysplasia, Strudwick type (2); spondyloepimetaphyseal dysplasia, Missouri type (2); spondyloepimetaphyseal dysplasia, Genevieve-type (2); anauxetic dysplasia (2); Dyggve-Melchior-Clausen disease (11); metatropic dysplasia (1); X-linked spondyloepimetaphyseal dysplasia (2); spondylometaepiphyseal dysplasia, short limb-hand type (2); spondyloepimetaphyseal dysplasia with joint laxity (3); spondyloepimetaphyseal dysplasia, Sponastrime type (1)
